cerebrospinal fluid circulation
Bos taurus, Gene Ontology annotations

The neurological system process driven by motile cilia on ependymal cells of the brain by which cerebrospinal fluid circulates from the sites of secretion to the sites of absorption. In ventricular cavities, the flow is unidirectional and rostrocaudal, in subarachnoid spaces, the flow is multi-directional.

Identifier: GO:0090660
Synonyms: cerebrospinal fluid flow; CSF circulation; CSF flow
Parent terms: is a epithelial cilium movement involved in extracellular fluid movement; is a nervous system process
Aspect: biological process
Evidence codes: ISS sequence or structural similarity

Genes annotated directly (2):
- AQP4 (aquaporin 4): involved in, ISS
- DNAAF11 (dynein axonemal assembly factor 11): acts upstream of or within, ISS
